DACH1 (dachshund family transcription factor 1)
Homo sapiens, ChEA3 tissue library, other lower GI

Content: genes co-expressed with the factor in samples of this tissue

Co-expressed genes (300):
CAMK4, PGAP1, SPRED1, ANKRD50, ZNF189, EEIG2, N4BP2, GAB1, LRPPRC, NRIP1, TRIM24, ENC1, EML4, MBNL3, ATF7IP, FAM135A, SPAST, DOP1A, BRWD3, RMND5A, PLXDC2, CILK1, JMJD1C, POLA1, ADD3,
ATP2B1, TBL1XR1, CAND1, APC, TSPAN6, EDIL3, DENND4C, DENND11, DENND5B, KLHL23, CASK, TRIM2, SAMD5, ALS2, NBAS, BMP2K, CCND2, GLCE, ZZZ3, GALNT1, ATP8A1, EIF4B, LRP6, LCOR, ARL5B,
STAG1, ROBO2, SKP2, ZNF148, SSX2IP, CLCN5, GPAM, UGT8, ERBIN, RAPGEF2, FAT1, PANK3, CTNNB1, SNX13, GRK3, POU2F1, NADK2, TOPBP1, CNOT1, C5, SP1, LNPEP, TOP2B, KLHL15, SLC18A1,
MAGI3, ATE1, ZC3H12C, USP24, SLC12A2, PCNX1, DHX9, CAMK2D, SEMA3C, PHF3, CDK6, ZNF91, TMEM38B, RPS6KA3, DYRK1A, GPRIN3, PRR5L, AGO1, MSH6, TENM1, SESN3, MYO1B, DCP2, NR3C1, SOX6,
LMBRD2, SP3, GPSM2, UNC5C, ATP7A, MED13, ARHGAP12, LIN7C, LTA4H, GALC, FEM1B, FCHSD2, SUSD1, ARL5A, NIPBL, ZC3H11A, MCOLN3, PLA2G12A, BMPR1A, VPS13A, GLS, AQR, ADGRL3, USP38, PUM2,
ZBTB44, NHLRC2, APAF1, RALGPS2, VPS35, ARID2, KIF5B, PDE3A, SETD2, FGD6, ICE1, RAB22A, ZFP62, BLTP1, ZNF711, GPC6, UBTD2, ZNF644, NOVA1, PDS5A, BMP5, OTULIN, MUSK, BIVM-ERCC5, IGF2BP3,
CLASP2, SOS1, RAB3GAP2, SETBP1, KLHL13, ATP11B, PAG1, PROX1, CNOT6L, NF1, STAG2, COG5, SCAF8, QSER1, GAS2L3, PIK3C2A, DMXL1, CSDE1, LBR, RNF169, RBM12, PELI2, DST, NLRP14, PRR14L,
BACH1, WAPL, NSUN7, ZNF12, SLC35D1, BMPR2, ASH1L, FLRT3, XPO4, NUP205, RLF, CBX5, NEU3, HS2ST1, LATS1, EPC2, TCF20, NUP160, CAPN7, ARFGEF2, ITPR2, AGFG1, ROCK2, FAM117B, ZNF45,
ARHGAP5, LIFR, HHIP, CLTC, BRAF, CHML, ANKMY2, ZBTB41, SMCHD1, ANK2, MIB1, INPP5F, SLC2A13, ACAP2, ANO6, ARFGEF1, MRPS30, ZNF334, FUBP1, UBE3A, PLOD2, RP11-575G13.2, GCNT1, ADNP, SEMA3D,
SCD5, UBR3, BRWD1, NDNF, NDC1, TFEC, ZNF106, MPDZ, RC3H1, TPR, ZNF33B, RIF1, YES1, SKIC3, ZNF407, MAP2K4, DLG1, MKLN1, SMARCA5, MATR3, UBR1, NCOA2, UBR2, CCDC88A, TTC39B,
RBM27, CHD1, SCYL2, RP11-407N17.3, RAD21, USP28, PJA2, LCORL, PPIP5K2, SETX, OPA1, RFX7, ARHGAP18, SKIL, NCBP1, AKAP11, PIK3R4, RPL21P109, NUP133, TPP2, ABCB10, ZNF827, THUMPD3P1, KNTC1, RABGAP1L,
PWWP2AP1, SMAD4, FOXN2, ZNF792, PKN2, TRIP12, ST6GALNAC3, IPO5, IREB2, NIPAL1, G3BP1, H2AZ2, STOX2, ZNF594, SEC24A, RAP2A, HNRNPLL, BEND4, PPP6R3, HYCC1, AGPS, FBXL4, ADGRL2, ADGRB3, FOXJ3
